Set: Synthesis Of PC R-HSA-1483191
Species: Homo sapiens
Database: Enrichr library Reactome 2022
Set type: genes taking part in a curated pathway
Resource: https://reactome.org/download-data

Genes (27):
- ABHD3 (abhydrolase domain containing 3, phospholipase)
- ACHE (acetylcholinesterase (Yt blood group))
- BCHE (butyrylcholinesterase)
- CEPT1 (choline/ethanolamine phosphotransferase 1)
- CHKA (choline kinase alpha)
- CHKB (choline kinase beta)
- CHPT1 (choline phosphotransferase 1)
- CSNK2A2 (casein kinase 2 alpha 2)
- CSNK2B (casein kinase 2 beta)
- LPCAT1 (lysophosphatidylcholine acyltransferase 1)
- LPIN1 (lipin 1)
- LPIN2 (lipin 2)
- LPIN3 (lipin 3)
- MFSD2A (MFSD2 lysolipid transporter A, lysophospholipid)
- PCTP (phosphatidylcholine transfer protein)
- PCYT1A (phosphate cytidylyltransferase 1A, choline)
- PCYT1B (phosphate cytidylyltransferase 1B, choline)
- PEMT (phosphatidylethanolamine N-methyltransferase)
- PHOSPHO1 (phosphoethanolamine/phosphocholine phosphatase 1)
- SH2D3C (SH2 domain containing 3C)
- SLC44A1 (solute carrier family 44 member 1)
- SLC44A2 (solute carrier family 44 member 2 (CTL2 blood group))
- SLC44A3 (solute carrier family 44 member 3)
- SLC44A4 (solute carrier family 44 member 4)
- SLC44A5 (solute carrier family 44 member 5)
- STARD10 (StAR related lipid transfer domain containing 10)
- STARD7 (StAR related lipid transfer domain containing 7)
